Cell type: Pan-macrophage, Bladder, Bladder Cancer
Species: Homo sapiens
Database: CellMarker 2.0
Papers: Immunosuppressive tumor-associated macrophages expressing interlukin-10 conferred poor prognosis and therapeutic vulnerability in patients with muscle-invasive bladder cancer. Journal for immunotherapy of cancer 2022 (PMID 35338085)
Tissue: Bladder
Condition: Bladder Cancer

Marker genes (1):
- CD68 (CD68 molecule): experiment (PMID 35338085)
